Disease: Oxyphilic Adenoma
Species: Homo sapiens
Database: DisGeNET, all sources
UMLS: C1510502
Class: Neoplastic Process

Score 0.3 or more (2):
- KRT7 (keratin 7)
- PVALB (parvalbumin)

Score 0.1 to 0.3 (1):
MT-ND6

Score below 0.1, mostly text-mined (111):
- CLDN8 (claudin 8)
- CDH16 (cadherin 16)
- CLDN7 (claudin 7)
- KIT (KIT proto-oncogene, receptor tyrosine kinase)
- S100A1 (S100 calcium binding protein A1)
- TP53 (tumor protein p53)
- VIM (vimentin)
- TFEB (transcription factor EB)
- MIR200B (microRNA 200b)
- MIR210 (microRNA 210)
- MIR221 (microRNA 221)
- MIR498 (microRNA 498)
- SLC25A5 (solute carrier family 25 member 5)
- CCND1 (cyclin D1)
- BRAF (B-Raf proto-oncogene, serine/threonine kinase)
- CASP3 (caspase 3)
- CAV1 (caveolin 1)
- CD9 (CD9 molecule)
- CD44 (CD44 molecule (IN blood group))
- CDH1 (cadherin 1)
- CDR2 (cerebellar degeneration related protein 2)
- DES (desmin)
- ESR1 (estrogen receptor 1)
- FGFR1 (fibroblast growth factor receptor 1)
- FOLH1 (folate hydrolase 1)
- GAS6 (growth arrest specific 6)
- GATA3 (GATA binding protein 3)
- NR3C1 (nuclear receptor subfamily 3 group C member 1)
- HCK (HCK proto-oncogene, Src family tyrosine kinase)
- HMMR (hyaluronan mediated motility receptor)
- HOXA9 (homeobox A9)
- IGF1 (insulin like growth factor 1)
- IGFBP3 (insulin like growth factor binding protein 3)
- IGFBP5 (insulin like growth factor binding protein 5)
- CD82 (CD82 molecule)
- LDHA (lactate dehydrogenase A)
- MCM2 (minichromosome maintenance complex component 2)
- KITLG (KIT ligand)
- MITF (melanocyte inducing transcription factor)
- MSMB (microseminoprotein beta)
- MST1 (macrophage stimulating 1)
- PAX2 (paired box 2)
- POLR2A (RNA polymerase II subunit A)
- POMC (proopiomelanocortin)
- PRKCA (protein kinase C alpha)
- PRKCB (protein kinase C beta)
- PRL (prolactin)
- KLK7 (kallikrein related peptidase 7)
- PRSS8 (serine protease 8)
- PTGS2 (prostaglandin-endoperoxide synthase 2)
- BRD2 (bromodomain containing 2)
- SAG (S-antigen visual arrestin)
- SLC2A1 (solute carrier family 2 member 1)
- SLC2A2 (solute carrier family 2 member 2)
- SLC2A4 (solute carrier family 2 member 4)
- SOX10 (SRY-box transcription factor 10)
- TFE3 (transcription factor binding to IGHM enhancer 3)
- TSHR (thyroid stimulating hormone receptor)
- VCAM1 (vascular cell adhesion molecule 1)
- VHL (von Hippel-Lindau tumor suppressor)
- BSND (barttin CLCNK type accessory subunit beta)
- H4C9 (H4 clustered histone 9)
- H4C1 (H4 clustered histone 1)
- H4C4 (H4 clustered histone 4)
- H4C6 (H4 clustered histone 6)
- H4C12 (H4 clustered histone 12)
- H4C11 (H4 clustered histone 11)
- H4C3 (H4 clustered histone 3)
- H4C8 (H4 clustered histone 8)
- H4C2 (H4 clustered histone 2)
- H4C5 (H4 clustered histone 5)
- H4C13 (H4 clustered histone 13)
- H4C14 (H4 clustered histone 14)
- AP1M2 (adaptor related protein complex 1 subunit mu 2)
- WDHD1 (WD repeat and HMG-box DNA binding protein 1)
- RASSF1 (Ras association domain family member 1)
- PPRC1 (PPARG related coactivator 1)
- HYAL4 (hyaluronidase 4)
- AMACR (alpha-methylacyl-CoA racemase)
- SCG3 (secretogranin III)
- BHD
- KRT20 (keratin 20)
- LMO3 (LIM domain only 3)
- REXO1 (RNA exonuclease 1 homolog)
- FNIP2 (folliculin interacting protein 2)
- DERL1 (derlin 1)
- CDC73 (cell division cycle 73)
- TMPRSS13 (transmembrane serine protease 13)
- AKT1S1 (AKT1 substrate 1)
- LMLN (leishmanolysin like peptidase)
- FNIP1 (folliculin interacting protein 1)
- EGLN2 (egl-9 family hypoxia inducible factor 2)
- PRRT2 (proline rich transmembrane protein 2)
- MAL2 (mal, T cell differentiation protein 2)
- H4C16 (H4 histone 16)
- ZFP42 (ZFP42 zinc finger protein)
- PROM2 (prominin 2)
- FLCN (folliculin)
- LIAT1 (ligand of ATE1)
- MIR10B (microRNA 10b)
- MIR126 (microRNA 126)
- MIR139 (microRNA 139)
- MIR141 (microRNA 141)
- MIR155 (microRNA 155)
- MIR183 (microRNA 183)
- MIR200C (microRNA 200c)
- MIR205 (microRNA 205)
- MIR21 (microRNA 21)
- MIR222 (microRNA 222)
- MIR31 (microRNA 31)
- H4C15 (H4 clustered histone 15)
